Organism: Mus musculus
Source: Enrichr library Allen Brain Atlas
Set type: genes expressed above or below the brain average in a brain structure
Resource: http://www.brain-map.org/

Up-regulated or higher (301):
Dcc, Abi1, Acap2, Actr3, Add3, Aff4, Ahcyl2, Ak4, Akap13, Anxa11, Arf3, Arhgap12, Arhgap39, Arhgef25, Arhgef26, Arid1b, Arl15, Arpc5, Arsb, Asphd2, Atp13a3, Atp6v0a1, Atxn7l1, Auts2, Bms1,
Bok, Borcs5, Btbd3, Btbd9, C19ORF52, C1ql2, C21ORF91, Ca12, Cacng8, Cadm2, Calhm5, Camk1d, Camkk1, Camta2, Carmil1, Cblb, Ccbe1, Ccdc85a, Cdc26, Cdc42se2, Cdh9, Cebpa, Cfp, Chrd, Chst2,
Clock, Clstn2, Clvs2, Cnih2, Cnih3, Cnksr2, Cog4, Colgalt1, Cotl1, Cpox, Cpsf6, Cpt1c, Crim1, Crispld1, Crlf1, Cstf2t, Cttn, Cyp7b1, Cys1, Cyth1, Dab1, Dars1, Dcakd, Dennd2b, Dhx33,
Dnaja4, Dnajc16, Doc2b, Dock10, Dock4, Dscaml1, Dsp, Dyrk2, Eapp, Echdc2, Edem2, Efna3, Ehd3, Eif4e3, Elp2, Epha4, Epha7, Epn2, Ern2, Ezh1, Fat4, Fbxo34, Fbxo41, Ferry3, Fgf13,
Fibcd1, Flad1, Foxg1, Foxk1, Foxn2, Fyco1, Fyn, Gabra2, Gabra5, Gabrb3, Gabrr2, Galnt17, Glis3, Gmppa, Gnaq, Gng10, Gpc4, Gpd2, Gpr161, Gpt2, Grin2a, Gse1, Gtf2h5, Gtf3c2, Hdac1,
Hnrnpab, Htr4, Hunk, Ifngr2, Il1r1, Il1rap, Ip6k2, Ipo13, Ippk, Iqgap2, Islr2, Itch, Itga7, Kbtbd2, Kbtbd7, Kcng3, Elk1, Kcnj6, Kctd12, Kctd4, Kctd6, KIAA0247, KIAA2022, Klhl3, Kpna3,
Ksr1, Lats2, Lct, Lman2l, Lpl, Lrfn2, Lrrn2, Lrrtm4, Lyst, Mapk7, Mas1, Matn2, Mbd5, Mfap3, Mindy3, Mmd2, Mmgt1, Morc3, Mpv17, Mrpl11, Mrtfa, Mtmr1, Mtmr12, Myo5b, Nadk,
Ncor1, Ncor2, Neurod6, Ngf, Nhsl1, Nmt1, Nop58, Npy2r, Nr3c2, Nr4a3, Nrp1, Nsd3, Nsun7, Nt5dc3, Ntf3, Numbl, Olfml2b, Orai2, Pabpc1, Pcdh20, Pcgf6, Pdlim5, Pfn1, Pip5k1a, Pip5k1b,
Pkp2, Plekha2, Ppfia2, Prdm5, Prkag2, Prox1, Psma1, Ptov1, Ptpra, Ptprg, Pygo1, Rab8b, Ramp1, Rasl10a, Rasl11a, Raver2, Rbm15, Rbm22, Rchy1, Rerg, Rfx3, Rgs14, Rlf, Rnf114, Rnf182,
Rnf19a, Rpl22, Rps10, Rps15a, Rpusd3, Rras2, Sema3e, Sema5a, Septin9, Setd5, Sfswap, Sh3bp5, Sh3gl1, Shisa6, Sipa1l3, Siral2, Skic8, Slc26a4, Slc36a2, Slc39a6, Slc44a5, Slc4a7, Slc9a2, Smoc2, Snrnp40,
Sorbs1, Spink8, Spns2, Srsf10, Sstr4, St7, Stim2, Tdo2, Tff1, Tgfb2, Thbs3, Thpo, Thsd4, Thyn1, Tle1, Tmcc1, Tmem131l, Tmem150c, Tmem8b, Tnfaip8l3, Tnfrsf25, Tnr, Tnrc6c, Tns3, Tomm34,
Tor1a, Traip, Trpc4, Trps1, Tsc2, Ube2g2, Ubxn4, Uhrf2, Unc5a, Ust, Vps13c, Vps26c, Vwa3b, Yipf1, Zbtb16, Zbtb20, Zdhhc23, Zeb2, Zfc3h1, Zfp277, Zfpm2, Zhx1, Zhx2, Zhx3, Zmym4,
ZNF189

Down-regulated or lower (300):
Fam20c, Dnajb4, Hjurp, Kctd8, Cacng4, Kcnh8, Ttc39a, Cdh7, Cdhr3, Pacc1, Adamts16, Slc10a4, Rgs17, Otp, Asb15, Cux2, Slc39a14, Rasa4, Rnd1, Zfp521, Rnf13, Slc12a3, Pik3c2b, Fign, Plcd4,
Slc18a2, Trpm2, Nova1, Rnd2, Pcdh11x, Ank1, Slc6a9, Gpr153, Camk2d, Esyt1, Gtf2ird1, Atp13a4, Cer1, Mid2, Slc8a3, Isl1, Vill, Abca2, Minar1, Akap12, Ankrd34b, Jam2, FAM127A, Fdps, Fgf12,
Tmem63a, Spryd4, Glra1, Cdh18, Myh14, Nap1l5, Kank4, Enpp2, Prune2, Fbxo3, Jund, Hs6st2, Slc6a11, Cpxm1, Slc17a6, Nt5dc1, Lhfpl3, Mrpl19, Capn2, Chrm2, Cit, Hip1r, Als2cl, Abcc12, Dct,
Glra2, Lhx5, Samd4, Ache, S1pr2, Jkamp, Coro6, Slc30a9, Bcl2, Lrrc27, Gria4, Anxa5, Eif5a2, Hsf4, Kif5a, Snx22, Lrig1, Atp1b3, Nxph4, Kctd9, Gabra3, Myo10, Crlf2, Sv2c, Bhmt2,
Paip2b, Ptchd1, SERPINB1, Mcf2, Mab21l1, Tnrc6a, Rit2, Dhrs13, Fgf14, Esrrg, Pip5kl1, Hoxc6, TAS2R41, Cd180, Calb2, Gpx3, Baiap3, Lgr5, Atoh1, Gpx5, Peg10, Gal, Ankrd24, Acsbg1, Astn2,
Prokr2, Cacna2d2, Mapk6, Sesn3, Nynrin, Bend6, Rec8, Hcn2, Gabrq, Ankfn1, Nmur1, Elmo1, Podxl2, Mrap2, Tapbp, Efna5, Itga10, Isoc1, Prr5l, Irx2, Hes3, Adamtsl2, Lpin1, Rims3, Hspa13,
Nlrc4, S100b, Fsd1, Abat, Spp1, Pbx3, Vat1l, Rhog, Ddc, Lrrc49, Abhd4, Dnlz, Gpr6, Vat1, Krt26, Lrrc8a, Clcn5, Dennd2c, Slbp, Insig1, Slc32a1, Ehd2, G6pdx, Fhdc1, Fads6,
Utrn, Kcnt1, Blvra, Ecel1, Adamts2, Plcb4, Zcchc12, Brca1, Trim66, Glrb, Plcxd2, Vwa5b2, Noc3l, Acly, LGALS9B, Alms1, Ctnna3, Hhatl, Zfhx3, Brs3, Caskin2, Pigz, Aanat, Myc, KIAA0930,
Sorcs1, Resp18, Septin10, Gabrg1, Stxbp1, Col24a1, Uts2, Arhgef40, Ltbp3, Osbpl9, Ankrd34c, Col16a1, Sema4g, mt-Nd3, Ubr4, Apc2, Hlx, Grb10, Epha8, Arl2, Hoxb13, Syt4, Rxfp4, Itih3, Camsap3,
Oprl1, Grid2, Tbc1d4, Nherf2, Rcan2, Slc18a3, Rasgrp3, Amy2b, Adgrg2, Ddt, Mbp, Tacr3, Th, Arhgef10l, Aldh1a2, Kazn, Whrn, Phox2a, Macroh2a2, Septin4, Syt2, Gmnn, Mest, Tmem41b, Atmin,
Pdcd11, Fhod3, Tppp3, Tfpi, Abhd8, Srsf11, Catsper2, P2ry14, Mvk, Ebf3, Rassf2, Sh2b2, Cdc42ep3, Fkbp6, Klk6, Ece2, Plp1, FAM127C, Glb1l, Adora3, Vegfb, Rc3h1, Arl10, Arhgef15, Isyna1,
Adss1, Myot, Npffr2, Coro2a, Polk, Sema6a, Cdk18, Grm8, Arhgap36, Ret, Plk3, Pacs2, Entpd3, Tpra1, Phactr4, Kat2b, Vasp, Eaf1, Amotl1, Hmgb4, Nme5, Slc38a1, Tmem163, Traf5, Gkap1

Gene list: Hippocampal region
